Set: cystinosis
Species: Homo sapiens
Database: Harmonizome dataset DISEASES Text-mining Gene-Disease Association Evidence Scores
Set type: disease
Association: gene-disease associations from automated text-mining of biomedical literature
Measurement: association by text-mining

Genes (93):
- CTNS (cystinosin, lysosomal cystine transporter)
- VNN2 (vanin 2)
- SHPK (sedoheptulokinase)
- VNN1 (vanin 1)
- SLC66A1 (solute carrier family 66 member 1)
- CUBN (cubilin)
- LCAT (lecithin-cholesterol acyltransferase)
- IL36R (interleukin 36 receptor)
- GTF3C1 (general transcription factor IIIC subunit 1)
- LRP2 (LDL receptor related protein 2)
- DAZAP1 (DAZ associated protein 1)
- GSX1 (GS homeobox 1)
- LAMP2 (lysosome associated membrane protein 2)
- GGT6 (gamma-glutamyltransferase 6)
- GGTLC1 (gamma-glutamyltransferase light chain 1)
- UBIAD1 (UbiA prenyltransferase domain containing 1)
- GGT5 (gamma-glutamyltransferase 5)
- SLC17A5 (solute carrier family 17 member 5)
- GGT7 (gamma-glutamyltransferase 7)
- KDELR1 (KDEL endoplasmic reticulum protein retention receptor 1)
- FN3K (fructosamine 3 kinase)
- OPLAH (5-oxoprolinase, ATP-hydrolysing)
- AVPR2 (arginine vasopressin receptor 2)
- CLCN5 (Cl-/H+ antiporter 5)
- YBX3 (Y-box binding protein 3)
- AQP2 (aquaporin 2)
- APRT (adenine phosphoribosyltransferase)
- TARBP2 (TARBP2 subunit of RISC loading complex)
- TRPV3 (transient receptor potential cation channel subfamily V member 3)
- DNAH8 (dynein axonemal heavy chain 8)
- SLC4A11 (solute carrier family 4 member 11)
- GAST (gastrin)
- KRT12 (keratin 12)
- TRPV1 (transient receptor potential cation channel subfamily V member 1)
- ESPN (espin)
- MPDU1 (mannose-P-dolichol utilization defect 1)
- AGXT (alanine--glyoxylate aminotransferase)
- TACSTD2 (tumor associated calcium signal transducer 2)
- CHST6 (carbohydrate sulfotransferase 6)
- PKLR (pyruvate kinase L/R)
- IL18R1 (interleukin 18 receptor 1)
- UMOD (uromodulin)
- FNDC3A (fibronectin type III domain containing 3A)
- PYCARD (PYD and CARD domain containing)
- ATP2A1 (ATPase sarcoplasmic/endoplasmic reticulum Ca2+ transporting 1)
- SERPINF1 (serpin family F member 1)
- KRT3 (keratin 3)
- PKM (pyruvate kinase M1/2)
- LAMP1 (lysosome associated membrane protein 1)
- ITK (IL2 inducible T cell kinase)
- CASP4 (caspase 4)
- PSMA7 (proteasome 20S subunit alpha 7)
- TBK1 (TANK binding kinase 1)
- RAB27A (RAB27A, member RAS oncogene family)
- CTH (cystathionine gamma-lyase)
- COL1A1 (collagen type I alpha 1 chain)
- RPTOR (regulatory associated protein of MTOR complex 1)
- TSHB (thyroid stimulating hormone subunit beta)
- CARS1 (cysteinyl-tRNA synthetase 1)
- GALNS (galactosamine (N-acetyl)-6-sulfatase)
- ATP11A (ATPase phospholipid transporting 11A)
- ASPA (aspartoacylase)
- ACKR5 (atypical chemokine receptor 5)
- GSS (glutathione synthetase)
- MCOLN1 (mucolipin TRP cation channel 1)
- GUSB (glucuronidase beta)
- GGT1 (gamma-glutamyltransferase 1)
- IL1R1 (interleukin 1 receptor type 1)
- CYP21A2 (cytochrome P450 family 21 subfamily A member 2)
- REN (renin)
- AMBP (alpha-1-microglobulin/bikunin precursor)
- IGF2R (insulin like growth factor 2 receptor)
- CTSD (cathepsin D)
- COL4A3 (collagen type IV alpha 3 chain)
- ATP2A2 (ATPase sarcoplasmic/endoplasmic reticulum Ca2+ transporting 2)
- HSF4 (heat shock transcription factor 4)
- IDUA (alpha-L-iduronidase)
- GALT (galactose-1-phosphate uridylyltransferase)
- CLN3 (CLN3 lysosomal/endosomal transmembrane protein, battenin)
- CHIT1 (chitinase 1)
- SQSTM1 (sequestosome 1)
- ALB (albumin)
- CST3 (cystatin C)
- ATP12A (ATPase H+/K+ transporting non-gastric alpha2 subunit)
- ATP4A (ATPase H+/K+ transporting subunit alpha)
- ITGAE (integrin subunit alpha E)
- COL4A5 (collagen type IV alpha 5 chain)
- CASP7 (caspase 7)
- HSP90B1 (heat shock protein 90 beta family member 1)
- ANPEP (alanyl aminopeptidase, membrane)
- ATIC (5-aminoimidazole-4-carboxamide ribonucleotide formyltransferase/IMP cyclohydrolase)
- WFS1 (wolframin ER transmembrane glycoprotein)
- RBP4 (retinol binding protein 4)
